Gene list: dosage compensation (GO:0007549)
Organism: Caenorhabditis elegans
Source: WormEnrichr library GO Biological Process 2018
Set type: genes annotated to a Gene Ontology biological process

Genes (12):
- dpy-26 (Condensin complex subunit dpy-26)
- dpy-27 (Chromosome condensation protein dpy-27)
- dpy-30 (Dosage compensation protein dpy-30)
- fox-1 (Sex determination protein fox-1)
- lin-28 (Protein lin-28)
- mix-1 (Mitotic chromosome and X-chromosome-associated protein mix-1)
- sdc-1 (C2H2-type domain-containing protein;Zinc finger protein sdc-1)
- sdc-2 (Sex determination and dosage compensation protein sdc-2)
- sea-1 (T-box transcription factor 18)
- sea-2 (Signal element on autosome protein 2)
- sex-1 (Steroid hormone receptor family member cnr14)
- xol-1 (XO lethal protein 1)
